Organism: Xenopus tropicalis
Source: Alliance of Genome Resources disease annotations
Evidence codes: IEA electronic annotation

Associated genes (1):
- gk: implicated via orthology, IEA based on GK (Hsa), Gk (Mmu), Gk1 (Dme), Gk2 (Dme), R11F4.1 (Cel)

Disease: glycerol kinase deficiency
An inherited metabolic disorder characterized_by wide range of phenotypic variability; patients can have severe metabolic and CNS abnormalities, while others possess hyperglycerolemia and glyceroluria with no other apparent phenotype and that has material basis in mutation in the GK gene on chromosome Xp21.
Identifier: DOID:0060363
Synonyms: DEFICIENCY OF GLYCEROL KINASE; GK1 deficiency; GKD; GK deficiency; hyperglycerolemia
Parent terms: is a carbohydrate metabolic disorder
